Organism: Arabidopsis thaliana
Source: Gene Ontology annotations
Aspect: molecular function
Evidence codes: IBA biological aspect of ancestor; IMP mutant phenotype

Genes annotated directly (4):
- EBS (PHD finger family protein / bromo-adjacent homology (BAH) domain-containing protein): enables, IMP PMID:30082787
- AT5G47790 (SMAD/FHA domain-containing protein): enables, IBA
- AT3G02400 (SMAD/FHA domain-containing protein): enables, IBA
- AT4G14490 (SMAD/FHA domain-containing protein): enables, IBA

Further genes annotated to more specific terms (233):
ALF4, APPB1, AT1G02550, AT1G02810, AT1G03710, AT1G09360, AT1G09370, AT1G10770, AT1G11362, AT1G11590, AT1G11593, AT1G14890, AT1G17860, AT1G23200, AT1G47540, AT1G48010, AT1G48530, AT1G50325, AT1G50340, AT1G51330, AT1G53163, AT1G54620, AT1G54980, AT1G56100, AT1G56620,
AT1G60760, AT1G62160, AT1G62170, AT1G62760, AT1G62770, AT1G63280, AT1G64010, AT1G69510, AT1G70720, AT1G71950, AT1G72060, AT1G72290, AT1G73325, AT2G01610, AT2G10970, AT2G15270, AT2G15345, AT2G25770, AT2G26390, AT2G26440, AT2G26450, AT2G31425, AT2G31432, AT2G32710, AT2G35580,
AT2G37435, AT2G38870, AT2G38900, AT2G41870, AT2G43120, AT2G43530, AT2G43535, AT2G43550, AT2G45220, AT2G47050, AT2G47340, AT2G47550, AT2G47670, AT3G02770, AT3G04320, AT3G04330, AT3G05610, AT3G05620, AT3G05741, AT3G06830, AT3G10720, AT3G12880, AT3G15250, AT3G17130, AT3G17140,
AT3G17150, AT3G17152, AT3G17225, AT3G17227, AT3G17230, AT3G27980, AT3G27999, AT3G36659, AT3G43270, AT3G45220, AT3G46860, AT3G47380, AT3G47400, AT3G47670, AT3G49220, AT3G49330, AT3G50020, AT3G53970, AT3G55680, AT3G57540, AT3G60730, AT3G61980, AT3G62180, AT3G62820, AT4G00872,
AT4G02250, AT4G02300, AT4G02320, AT4G03930, AT4G03945, AT4G11040, AT4G15750, AT4G15980, AT4G16500, AT4G16670, AT4G25250, AT4G25260, AT4G32870, AT4G33230, AT4G38810, AT5G04960, AT5G04970, AT5G05040, AT5G05110, AT5G09760, AT5G16450, AT5G20740, AT5G20860, AT5G24370, AT5G27870,
AT5G38610, AT5G43570, AT5G45277, AT5G46930, AT5G46940, AT5G46950, AT5G46960, AT5G46970, AT5G46980, AT5G46990, AT5G47550, AT5G49180, AT5G50030, AT5G50040, AT5G50050, AT5G50060, AT5G50070, AT5G51490, AT5G51500, AT5G51520, AT5G56260, AT5G62340, AT5G62350, AT5G62360, AT5G64640,
ATPMEPCRB, ATPMEPCRC, ATPMEPCRD, AtPOT1a, AtPOT1b, BKI1, C/VIF1, C/VIF2, CBL7, CCP3, CYS1, CYS2, CYSA, CYSB, DDL, DR4, EDA24, FUT11, GP ALPHA 1, HCF107, I-2, ICK1, ICK3, ICK5, ICK6,
INH3, J3, KRP2, KRP6, KTI1, MAKR1, MAKR3, MAKR4, MDO1, MIZ1, MKP2, MLP423, PGIP1, PGIP2, PME1, PME2, PME3, PME38, PME44, PME61, PMEI1, PMEI2, PMEI5, PMEPCRA, PMEPCRF,
PYL1, PYL10, PYL11, PYL12, PYL13, PYL2, PYL3, PYL4, PYL5, PYL6, PYL7, PYR1, RCAR1, RCAR3, RHS12, RING, RWP1, SERPIN1, SIM, SRP2, SRP3, THM1, TI1, TI2, TRX-M4,
TRXF1, UNE11, UPI, UVI4, UVI4-LIKE, VGD1, VGDH1, VGDH2

GO term: molecular function inhibitor activity
A molecular function regulator that inhibits or decreases the activity of its target via non-covalent binding that does not result in covalent modification to the target.
Identifier: GO:0140678
Parent terms: is a molecular function regulator activity
Child terms with annotated genes: enzyme inhibitor activity (224); signaling receptor inhibitor activity (2); ATPase inhibitor activity (1); transcription regulator inhibitor activity (1); transporter inhibitor activity (7)
